Transcription factor: Zfp109 (zinc finger protein 109)
Species: Mus musculus
Database: DoRothEA, low-confidence levels D and E
Confidence scale: A (highest, curated) to E (lowest, predicted from motifs or co-expression)

Confidence E, positive mode of regulation (24):
- Pierce2 (piercer of microtubule wall 2)
- Lias (lipoic acid synthetase)
- Zfp382 (zinc finger protein 382)
- Rnf43 (ring finger protein 43)
- Hmgn3 (high mobility group nucleosomal binding domain 3)
- Ero1b (endoplasmic reticulum oxidoreductase 1 beta)
- Zfp11 (zinc finger protein 11)
- Cep162 (centrosomal protein 162)
- Akap3 (A kinase anchor protein 3)
- Zmynd12 (zinc finger, MYND domain containing 12)
- Amt (aminomethyltransferase)
- Ndrg3 (N-myc downstream regulated gene 3)
- Srgap3 (SLIT-ROBO Rho GTPase activating protein 3)
- Fam227b (family with sequence similarity 227, member B)
- Pxmp4 (peroxisomal membrane protein 4)
- Trim45 (tripartite motif-containing 45)
- Zfp78 (zinc finger protein 78)
- Kcnn2 (potassium intermediate/small conductance calcium-activated channel, subfamily N, member 2)
- Nek10 (NIMA (never in mitosis gene a)- related kinase 10)
- Acad12 (acyl-Coenzyme A dehydrogenase family, member 12)
- Spag8 (sperm associated antigen 8)
- Zkscan6 (zinc finger with KRAB and SCAN domains 6)
- Ptgr3 (prostaglandin reductase 3)
- Acad10 (acyl-Coenzyme A dehydrogenase family, member 10)
